Organism: Mus musculus
Source: Mouse Genome Informatics, Mammalian Phenotype annotations of single-gene genotypes

Genes whose perturbation gives this phenotype (10):
- Spry2 (sprouty RTK signaling antagonist 2): Spry2<tm1.1Mrt>/Spry2<tm1.1Mrt> PMID:34423857
- Npr2 (natriuretic peptide receptor 2): Npr2<slw>/Npr2<slw> PMID:17728275
- Msx2 (msh homeobox 2): Msx2<tm1Rilm>/Msx2<tm1Rilm> PMID:10742104
- Dmrt2 (doublesex and mab-3 related transcription factor 2): Dmrt2<tm1Rjo>/Dmrt2<tm1Rjo> PMID:16387292
- Bmper (BMP-binding endothelial regulator): Bmper<tm1Ysas>/Bmper<tm1Ysas> PMID:17035289; Bmper<tm2Ysas>/Bmper<tm2Ysas> PMID:17035289
- Sp8 (trans-acting transcription factor 8): Sp8<tm1Smb>/Sp8<tm1Smb> PMID:23872235
- Psip1 (PC4 and SFRS1 interacting protein 1): Psip1<Gt(betageo)1Hgs>/Psip1<Gt(betageo)1Hgs> PMID:16980622
- Dlx5 (distal-less homeobox 5): Dlx5<tm1Jlr>/Dlx5<tm1Jlr> PMID:10433912
- Alx1 (ALX homeobox 1): Alx1<tm1Crm>/Alx1<tm1Crm> PMID:8673125
- Tbx1 (T-box 1): Tbx1<tm1.1Dsr>/Tbx1<tm1.1Dsr> PMID:25209980

Phenotype: small supraoccipital bone
reduced size of the bone on the dorsal side of the great foramen of the skull, usually forming a part of the occipital in the adult, but distinct in the young
Identifier: MP:0004444
Synonyms: decreased supraoccipital bone size; reduced supraoccipital bone size
Parent terms: is a abnormal supraoccipital bone morphology
